PLEKHJ1 (Homo sapiens): relations recorded in curated interaction databases

PLEKHJ1 interacts with ACVR1 (BIND/HPRD) [PMID 15761153]; AHCYL1 (BioGRID) [PMID 33961781]; AHCYL2 (BioGRID) [PMID 33961781]; AP3B1 (BioGRID) [PMID 33961781]; AP3S1 (BioGRID) [PMID 33961781]; APP (BioGRID) [PMID 21832049]; ARK2N (BioGRID) [PMID 33961781]; ATG9A (BioGRID) [PMID 34369648]; DCAF16 (BioGRID) [PMID 33961781]; DENND4B (BioGRID) [PMID 33961781]; DNMT3B (IntAct/BioGRID) [PMID 21900206]; GNB1L (BioGRID) [PMID 33961781]; GPX7 (IntAct/BioGRID) [PMID 28514442, 33961781]; IKBKG (IntAct/BioGRID) [PMID 20098747]; KIF3A (BioGRID) [PMID 33961781]; KRT33B (IntAct/BioGRID) [PMID 17353931]; LAGE3 (IntAct/BioGRID) [PMID 32296183]; LENG8 (BioGRID) [PMID 33961781]; MLLT1 (BioGRID) [PMID 33961781]; NTAQ1 (IntAct/BioGRID) [PMID 32296183]; OCRL (IntAct/BioGRID) [PMID 25107275, 28514442, 32203420, 33961781]; PHETA1 (IntAct/BioGRID) [PMID 21900206, 28514442, 32296183, 33961781]; PHETA2 (IntAct/BioGRID) [PMID 28514442, 32296183, 33961781]; PIH1D2 (IntAct/BioGRID) [PMID 32296183]; PINX1 (IntAct/BioGRID) [PMID 17353931].
PLEKHJ1 interacts with PPBP (IntAct/BioGRID) [PMID 21900206]; PRKD2 (BioGRID) [PMID 33961781]; RAB5B (BioGRID) [PMID 33961781]; RTF1 (BioGRID) [PMID 33961781]; STAU1 (BioGRID) [PMID 36232890]; SUPT5H (BioGRID) [PMID 33961781]; TGFBR1 (BIND/HPRD) [PMID 15761153]; XPO1 (BioGRID) [PMID 26673895].